Relations of Homo sapiens KAT8 in MSigDB transcription factor motif sets, through Pathway Commons

KAT8 has its expression controlled by E4F1; MAFG; NFE2L1.